Disease: Pulmonary Sclerosing Hemangioma
Species: Homo sapiens
Database: DisGeNET, all sources
UMLS: C1334455
Class: Neoplastic Process

Score below 0.1, mostly text-mined (33):
- NKX2-1 (NK2 homeobox 1)
- AKT1 (AKT serine/threonine kinase 1)
- AR (androgen receptor)
- BRAF (B-Raf proto-oncogene, serine/threonine kinase)
- CTNNB1 (catenin beta 1)
- TP53 (tumor protein p53)
- SMUG1 (single-strand-selective monofunctional uracil-DNA glycosylase 1)
- ACTB (actin beta)
- CD34 (CD34 molecule)
- CDKN2A (cyclin dependent kinase inhibitor 2A)
- CEACAM5 (CEA cell adhesion molecule 5)
- ESR2 (estrogen receptor 2)
- IL9 (interleukin 9)
- KRAS (KRas proto-oncogene, GTPase)
- RPSA (ribosomal protein SA)
- MMP9 (matrix metallopeptidase 9)
- MAPK1 (mitogen-activated protein kinase 1)
- PSMD7 (proteasome 26S subunit, non-ATPase 7)
- PTEN (phosphatase and tensin homolog)
- S100A1 (S100 calcium binding protein A1)
- S100B (S100 calcium binding protein B)
- SFTPB (surfactant protein B)
- STK11 (serine/threonine kinase 11)
- TTF1 (transcription termination factor 1)
- TUBA1A (tubulin alpha 1a)
- TP63 (tumor protein p63)
- ARHGEF2 (Rho/Rac guanine nucleotide exchange factor 2)
- RABEPK (Rab9 effector protein with kelch motifs)
- LANCL1 (LanC like glutathione S-transferase 1)
- EBNA1BP2 (EBNA1 binding protein 2)
- RASSF1 (Ras association domain family member 1)
- ARMH1 (armadillo like helical domain containing 1)
- H3P28 (H3 histone pseudogene 28)
